# Jeffries-Lakhani neurodevelopmental syndrome

Organism: Homo sapiens
Source: GenCC gene-disease validity submissions

Genes (1):
- CRELD1 (CRELD disulfide isomerase 1): moderate (autosomal recessive, G2P) PMID:37947183

Identifier: MONDO:0958329
